RO0317510-000
Homo sapiens, Probes & Drugs

Targets (15):
- GSK3A (glycogen synthase kinase 3 alpha): inhibitor; biochemical pActivity 6.17
- FLT3 (fms related receptor tyrosine kinase 3): inhibitor; biochemical pActivity 6.35
- PRKCG (protein kinase C gamma): biochemical pActivity 6.77
- HSPE1 (heat shock protein family E (Hsp10) member 1): inhibitor; biochemical pActivity 7.31
- GSK3B (glycogen synthase kinase 3 beta): inhibitor; biochemical pActivity 6.09
- CAMK1G (calcium/calmodulin dependent protein kinase IG): inhibitor; biochemical pActivity 5.75
- JAK1 (Janus kinase 1): inhibitor; biochemical pActivity 6.33
- PRKCB (protein kinase C beta): biochemical pActivity 6.77
- NUAK1 (NUAK family kinase 1): inhibitor; biochemical pActivity 5.9
- CDKL5 (cyclin dependent kinase like 5): inhibitor; biochemical pActivity 6.09
- PKM (pyruvate kinase M1/2): inhibitor; biochemical pActivity 5.84
- BMP2K (BMP2 inducible kinase): inhibitor; biochemical pActivity 6.11
- MAPK9 (mitogen-activated protein kinase 9): inhibitor; biochemical pActivity 5.74
- PGK1 (phosphoglycerate kinase 1): inhibitor; biochemical pActivity 7.34
- PRKACA (protein kinase cAMP-activated catalytic subunit alpha): biochemical pActivity 4.94
